Relations of Homo sapiens GRK2 in MSigDB transcription factor motif sets, through Pathway Commons

GRK2 has its expression controlled by ATF3; CEBPD; ETV4; HNF1A; HOXA4; LEF1; MYB; REPIN1; TCF3; TFAP4.